# inorganic diphosphate transport

Organism: Macaca mulatta
Source: Gene Ontology annotations
Aspect: biological process
Evidence codes: IBA biological aspect of ancestor; IEA electronic annotation

The directed movement of inorganic diphosphate into, out of or within a cell, or between cells, by means of some agent such as a transporter or pore.

Genes annotated directly (2):
- ENPP1 (ectonucleotide pyrophosphatase/phosphodiesterase 1): involved in, IBA; IEA
- ANKH (ANKH inorganic pyrophosphate transport regulator): involved in, IEA

Identifier: GO:0030505
Synonyms: inorganic pyrophosphate transport
Parent terms: is a inorganic anion transport
